# PMC8519939-41525 2021 248 MOESM3 ESM.xlsx-Up Cluster 1 Vs 3-Ensembl Gene ID

Organism: Homo sapiens
Source: Enrichr library Rummagene signatures
Set type: gene sets mined from supplementary tables of open-access papers
Resource: https://rummagene.com/

Labelled up (658):
EEF1A2, ARL14, LAMA5, SCP2, MITF, ARHGAP18, TFPI, ACAP2, RPN2, HERPUD1, F11R, CD74, CLDN3, RARA, ONECUT2, CEBPB, APOL1, STAT3, OSBPL2, SLCO3A1, HNF1B, AKAP13, AREG, CFTR, SH3YL1,
PIP4K2B, PTGS2, GPRC5A, HIBADH, GDA, EPCAM, VAV3, PIGT, VCAN, SEC62, CGN, RALGPS2, VEGFA, ST14, KITLG, MMP7, NCK1, ESCO1, RAP2B, STK38, YOD1, IGFBP3, IGF2R, TGOLN2, RAB40A,
RYK, PSG9, PDE5A, NR2F2, TBC1D8B, LXN, ADAM10, ZC3H12A, ABLIM1, RANBP17, RELCH, SYNE2, PGK1, PAQR8, IRAK3, LIMA1, ATF6, HIP1R, SLPI, ETV6, HYCC2, PTGFRN, NPNT, DNAJC15, TGM2,
ALCAM, KPNA6, TACC1, TNFSF10, HLA-DQA1, GSN, LY75-CD302, LCN2, IFT80, ATP6AP2, LRP10, TMSB4X, SOX4, ITGB8, EHF, IFI27L1, GRB7, GATA6, SCARB2, INPP4B, TMEM59, BIRC3, EFNA5, TIMP2, AK4,
PKP4, CLDN10, RNF13, CXCL6, PSG4, RNF128, DAPK1, CDK12, CDK13, NFKBIZ, PTPRB, FGFR2, RUNX1, CXADR, CAST, DSC2, STK39, CTSB, IFI27, ERBB2, PSMD3, FOXQ1, NCOA7, PAM, SHROOM3,
CLDN1, HES1, NET1, UGT1A1, CD24, TOX3, RNF11, UBE2L6, PUM1, TNFRSF19, SLC33A1, CDS1, RND3, EREG, PACSIN2, CCHCR1, PDXDC1, THRA, CEACAM7, ZFP36L2, PELI2, SERPINA1, PPP1R15A, CXCL2, CASC3,
LIMCH1, S100A14, HLA-DRA, BACE2, APLP2, WFDC2, NCK2, CMTM7, ADGRF1, TACSTD2, CFLAR, PSG8, DSP, IRF2BP2, HHEX, ERO1A, DCAF6, SEMA6A, MAPKAPK2, BACH1, TSPAN8, MARVELD3, SOAT1, JMJD1C, PSAP,
ENC1, NLRP2, SOSTDC1, ORMDL3, MLF1, NMUR2, INSIG2, DSG2, ACSL4, VNN1, RNF149, FRAS1, OSBPL3, WWTR1, TAX1BP1, NCMAP, RABGAP1L, APOL6, ATF3, PARD6B, TNIP1, SRF, CCN2, CDC50A, DCDC2,
LURAP1L, AHR, TINAGL1, TIPARP, CEBPD, PLEKHA2, ECE1, ESRP1, ADGRG1, NHERF1, TMED9, IDS, PTPRF, MAGT1, RPL19, RAB40AL, VPS4B, APP, KRT15, BICC1, KRT7, PPL, CHD6, HLA-DRB4, CTSE,
TM4SF4, LAMC2, AFTPH, RNF19A, MNS1, DHRS3, MAOB, MYRF, MACROD2, JAG1, FOXA1, CD2AP, OXR1, LNPEP, RAB25, CHST4, PDGFC, SPINK1, RAB40B, ITM2C, PKP2, EPB41, GPRC5B, DUSP6, DDIT3,
ZMYND8, RASA1, TNIK, ERBB3, DUSP1, LAMP2, CTSD, RASAL1, SERPINB5, H6PD, AK4P3, MYO5B, COPB2, SYCP2, DVL3, CAT, YTHDF1, SLC2A1, CXCL16, HSD17B4, SPINT2, MAP3K13, CXCL5, ZNF148, CASP5,
WSB1, DAG1, PLD1, SERPINB2, PECR, PSG7, NAPRT, TRAPPC6A, RPN1, CDKN2A, AP2M1, SEZ6L2, MAML2, HLA-DRB1, RNASET2, EMP2, OLFM4, IL4R, E2F3, PLEKHA7, TRIB1, SKAP2, GLG1, CAB39, OSBPL9,
VAMP8, ATP1B1, STT3B, KLK6, SEPTIN9, TXNIP, STIL, SNX13, RBM47, MMP15, HIPK1, PTP4A2, GFPT1, FXR1, CMTM6, DTX4, EFEMP1, SLC12A2, CHDH, KLF6, MYH9, PLSCR1, GNAS, CTSH, GSDMD,
HDAC9, VPS41, ACAA2, CPD, ARID5B, ASAH1, GRHL2, FUCA1, ANXA3, ITGA6, UGCG, LCA5, LRRFIP1, CDH1, MAFF, PALMD, PSG3, MUC20, PYGB, FBXW7, CTNND1, PEAK1, CTNNA1, MAPK13, RIOK3,
MARVELD2, NEDD4L, DEFB1, KLF5, HMGN5, IDH2, CEACAM5, CST6, CD276, AFDN, CD44, P4HB, SPTBN1, CD164, TMEM63A, SEMA3B, EFNA1, ID1, LGALS3, PELI1, PDLIM4, COPA, PSMB8, CXXC5, ELF3,
FBXL20, CYP24A1, CD55, TSPAN15, ATP8B1, TBC1D15, LPAR6, MECOM, WWC1, GOLPH3, TMEM106B, PIGN, EZR, TRNP1, DPP4, FGFR3, MCCC1, LY75, HIF1A, MAGI1, MYO6, POFUT3, TRIOBP, ARFGAP3, FUT8,
CDC50B, CLDN4, ENPP4, TRIM38, CASP4, LSR, LAMA4, SERPINA5, SORBS2, ADD3, ADGRL2, LITAF, KIF1A, ANXA4, ARHGDIB, ADAM9, LAMC1, LONP2, GBP3, SEMA3E, PLS1, COPG1, RARRES2, DMKN, JUP,
IQCE, TRAK1, ARHGEF28, PROM1, PAH, PLEC, DUSP10, MYADM, MET, DPYD, CSN3, VTCN1, SULF2, HSP90B2P, ATXN10, HLA-DQA2, PRSS12, RPL23, CYTH3, ATF4, CCN1, MAN2A1, PSG6, STAT6, PJA2,
ALDH1A3, SKIL, CEACAM1, ITGB4, PLXNB2, PDK4, EGR1, MVP, MLEC, MTMR12, CYBA, CEACAM6, GRN, GPX2, PGAP3, HSP90B1, SERPING1, ILRUN, GAREM1, MEX3C, SH3RF1, SPOCK2, C2CD4B, GAA, PDXDC2P,
LAMB2, MACF1, HLA-DRB5, C1GALT1, QSOX1, KRT17, EPS8L2, SVIP, PIGR, P4HA1, MBOAT7, HLA-DRB3, TRIM2, CLMN, CAMK2N1, ALDH1A2, CPNE1, BIK, KRT19, DCUN1D1, CHMP4B, MYO10, PPM1L, LRIG3, SPIRE1,
ZDHHC7, SORT1, SOCS7, LMAN1, CLDN7, SDF4, ERLIN2, SLC1A1, XRN1, BCL6, ATP1A1, CXCL1, FOS, PSG1, PRKCI, VAT1, DLG3, GPAA1, MAP3K1, IL1RAP, CYSTM1, FREM2, GOLM1, STARD3, EPS8,
SPP1, HSPA1B, PLAT, VPS37B, CARMIL1, LRG1, SLC40A1, ZNF516, PKN2, LMO4, DDAH1, TGFA, XBP1, DDX17, SAT1, FOSB, ANKS1A, CTSC, ZDHHC9, B3GNT5, SVIL, SMARCA4, NECTIN3, LAMA3, HDAC1,
BTG1, MGAT5, KRT8, LDLR, FNBP1L, DHCR24, VASN, TMF1, CD46, SPATA13, SDC4, AGR2, ATP11B, KRT10, GALNT3, TNFRSF11A, FRK, SHANK2, FOXP1, DNAJC5, KRT23, CASK, JUN, CD47, HLA-DMA,
PMEPA1, ACP6, NLRP7, RCAN1, KDELR2, RARRES1, MIEN1, LAMB3, SENP2, PHGDH, TBL1XR1, PATJ, MED1, ANK3, NOTCH2, MAGED1, SCNN1A, WEE1, UBE2H, VPS13C, BCL10, F3, FOXO3, RAB3IP, CD81,
MICALL2, CHMP4BP1, PIK3R1, C3, SPRY1, GBP2, IFI27L2, SOX9, PIM3, CXCL3, ODAM, CD151, PTPRR, HSPA1A, PPARA, NECTIN2, FGD4, GRINA, PMAIP1, GOLGB1, S100A6, HOOK1, GGA1, MBP, TNFRSF21,
NDRG1, SDCCAG8, KDM5B, APOL2, PDK1, RERE, PTPRK, TFCP2L1, NAMPT, CD59, MUC1, TMBIM1, ATP2C1, ADRB2, ACADVL, PLK2, OCLN, GBP1, MBTPS1, ITGB6, TSPAN1, SCIN, PPP2R3A, KIF13B, ALOX5,
CDH3, SLC44A2, GID8, CTSS, PLEKHA4, NFIB, PCSK5, TESC

Study: PMC8519939
